# astrocyte activation

Organism: Danio rerio
Source: Gene Ontology annotations
Aspect: biological process
Evidence codes: IBA biological aspect of ancestor

A change in morphology and behavior of an astrocyte resulting from exposure to a cytokine, chemokine, cellular ligand, or soluble factor.

Genes annotated directly (1):
- cntf (ciliary neurotrophic factor): involved in, IBA

Identifier: GO:0048143
Parent terms: is a glial cell activation; part of astrocyte development
